Set: CUL1
Organism: Homo sapiens
Source: Harmonizome dataset MSigDB Cancer Gene Co-expression Modules
Set type: co-expressed gene
Association: gene-gene associations by co-expression of genes across collections of microarray samples
Measurement: gene expression by microarray or RNA-seq
cullin 1.  (NCBI Entrez Gene Database, 8454)
Link: http://www.broadinstitute.org/gsea/msigdb/cards/MORF_CUL1

Genes (71):
AATF, AFG3L2, AP3D1, ARCN1, ARPC5, BRD8, BZW1, CAPZA1, CS, CTDNEP1, CUL1, DAXX, DDB1, DEK, DHX38, DNAJC8, DRG1, EIF1AX, EIF2S2, EIF4H, GAK, GPAA1, GPN1, HDAC2, HNRNPA2B1,
HNRNPAB, HNRNPM, HNRNPU, HSPA8, ICE1, ILF2, IMMT, KARS1, KHDRBS1, LRPPRC, MDH1, METAP1, MTOR, NONO, NUP188, NUP62, POLR2A, POLR2I, PPP2CA, PRPF31, PSMA4, PSMB2, PUF60, PWP1, RAD21,
RTN4, SART3, SDHA, SMNDC1, SMS, SNRNP200, SSB, SSBP1, STARD7, SUMO2, TARDBP, TIAL1, TOP1P2, TRAPPC3, TXLNA, UBE2L3, XPO6, XPO7, YWHAQ, ZPR1, ZZZ3
